Organism: Homo sapiens
Source: Enrichr library Rare Diseases AutoRIF Gene Lists
Set type: genes associated with a disease
Resource: https://amp.pharm.mssm.edu/geneshot/

Genes (226):
ABCC8, ABHD6, ABL1, ACR, ADAM17, ADIPOQ, AGA, AGL, AGPAT2, AGRP, AICDA, AIP, AIRE, AKT1, AKT2, ALDH2, ALMS1, APC, APOA1, APOA5, APOB, APOE, ARC, ARSA, ATM,
ATXN2, BAD, BANF1, BCR, BSCL2, C3, CA2, CASP1, CASP3, CAST, CAV1, CAVIN1, CCK, CCL11, CCL19, CCL5, CD19, CD24, CD274, CD38, CD4, CD40, CD44, CD5, CD86,
CFTR, CHAT, CHRNA1, CIC, CIDEC, CISD2, CLN3, CRH, CRP, CSAD, CSK, CTLA4, CXCL1, CXCL12, CXCL13, CXCR4, CXCR5, CYP11A1, DBP, DENND2B, E2F1, ECE2, EGF, EIF2AK3, ENDOU,
ENPP1, ERN2, ESR1, ESR2, F2, FADD, FAH, FAS, FBN1, FGB, FGF2, FOXP3, G6PD, GAD1, GAD2, GALT, GARS1, GHRH, GLUD1, GPI, GPR119, GRN, GSTT1, HBA1, HCCS,
HGF, HLA-A, HLA-B, HLA-C, HLA-DQA1, HLA-DQB1, HLA-DRA, HLA-DRB1, HLA-DRB3, HLA-DRB4, HMGB1, HNF1A, HNF4A, HP, HRC, IAPP, ICAM1, ICOS, IDE, IFIH1, IGF1, IGF1R, IGF2BP1, IGF2BP2, IGFBP3,
IL10, IL16, IL17A, IL17C, IL18, IL1B, IL2, IL6, IMP3, INA, INS, INSM2, INSR, IRF5, ITCH, ITLN1, JAK2, KCNE1, KCNJ11, KCNQ1, KIT, KY, LIPC, LMNA, LTBR,
MAG, MAK, MEN1, MICA, MIF, MIP, MPG, MSC, MTOR, NAGA, NEDD4, NFAT5, NLRP5, NPY, NTS, OMG, ORAI1, P2RX7, PDCD1, PDK1, PI3, PLIN1, PNPLA3, POMC, PON1,
PPARG, PRL, PSMB8, PTH, PTPN2, PTPN22, PTPRN, PYY, RGS4, RHO, S100B, SCN5A, SERPINE1, SFRP5, SGK1, SH2B3, SHBG, SHOX, SLC19A2, SLC29A3, SMS, SPN, SPR, SREBF1, SREBF2,
SRI, SSB, STAT4, STIM1, TAP1, TAP2, TAT, TG, TGFB1, TLR7, TLR9, TNF, TNIP1, TPO, TRH, TRPV1, TRPV4, TSHR, TYR, UBC, UNC13B, VDR, VIP, VIT, WFS1,
ZMPSTE24

Gene list: Insulin autoimmune syndrome
